Organism: Mus musculus
Source: MSigDB 2026.2.Mm, Mammalian Phenotype Ontology

Members (35):
Arhgap1 Atr Aurkb Babam2 BC004004 Bcl2l11 Birc6 Btrc Ccdc47 Ccdc6 Cflar Ddias Dkc1 Eloa Gnl3 Gpx7 Ikbkb Ikbkg Ing1 Lzts1 Mad2l1bp Mapkap1 Ncoa6 Nfe2l2 Npm1
Plp2 Rad54l2 Raf1 Rb1cc1 Sesn2 Skp2 Sod1 Tnip1 Tsnax Usp22

Set: MP_INCREASED_FIBROBLAST_APOPTOSIS
increase in the timing or the number of fibroblast cells undergoing programmed cell death
Exact source: MP:0013501
